# TCP1

Organism: Homo sapiens
Source: Enrichr library BioPlex 2017
Set type: proteins that physically interact with the named protein or belong to its complex
Resource: http://bioplex.hms.harvard.edu/

Genes (43):
WDR5B DCAF10 ACTR3B THOC3 ODF1 CCT7 HDAC1 WDR77 FYCO1 PPP2R2C WDR86 KLHL33 DYNC2I2 ANGPTL7 EIPR1 BUB3 FBXW4 TXNDC9 TBL1Y KDM4B WDR37 PEX7 RAP2C DCAF5 DNAI2
GANAB POC1A DCAF11 SEC31B TUBA1B WDTC1 HCFC2 CCT3 ACTL6A TUBG2 TTLL9 DCAF8 TTLL3 GNB2 KLHDC8A DCAF7 KBTBD4 WDR83
